Disease: retinal degeneration
Species: Xenopus laevis
Database: Alliance of Genome Resources disease annotations
Description: A retinal disease that is characterized by deterioration of the retina caused by the progressive and eventual death of the cells of the retina.
Identifier: DOID:8466
Synonyms: degeneration of retina; retina degeneration; retinal degenerations
Parent terms: is a retinal disease; is a eye degenerative disease
Child terms with annotated genes: infantile cerebellar-retinal degeneration (2); late-onset retinal degeneration (2); Zeitz-Han retinal dystrophy (1); enhanced S-cone syndrome (4); hereditary spastic paraplegia 15 (1); Joubert syndrome 4 (3); Sveinsson chorioretinal atrophy (2); pigmented paravenous chorioretinal atrophy (1); snowflake vitreoretinal degeneration (2); retinitis pigmentosa (201); retinal drusen (4); macular degeneration (136); retinoschisis (4); fundus dystrophy (237); Choroideremia (2)
Further genes annotated only to more specific terms: 355
Evidence codes: IEA electronic annotation

Associated genes (21):
- abca4.L (ATP binding cassette subfamily A member 4 L homeolog): implicated via orthology, IEA based on ABCA4 (Hsa)
- bcl2.L (B-cell CLL/lymphoma 2 L homeolog): implicated via orthology, IEA based on BCL2 (Hsa)
- bcl2.S (B-cell CLL/lymphoma 2 S homeolog): implicated via orthology, IEA based on BCL2 (Hsa)
- col2a1.L (collagen, type II, alpha 1 L homeolog): implicated via orthology, IEA based on COL2A1 (Hsa)
- col2a1.S (collagen, type II, alpha 1 S homeolog): implicated via orthology, IEA based on COL2A1 (Hsa)
- crx.L (cone-rod homeobox L homeolog): implicated via orthology, IEA based on CRX (Hsa)
- crx.S (cone-rod homeobox S homeolog): implicated via orthology, IEA based on CRX (Hsa)
- hdac4.L (histone deacetylase 4 L homeolog): implicated via orthology, IEA based on HDAC4 (Hsa)
- hdac4.S (histone deacetylase 4 S homeolog): implicated via orthology, IEA based on HDAC4 (Hsa)
- hgf.L (hepatocyte growth factor L homeolog): implicated via orthology, IEA based on HGF (Hsa)
- hgf.S (hepatocyte growth factor S homeolog): implicated via orthology, IEA based on HGF (Hsa)
- pkd2.L (polycystin 2, transient receptor potential cation channel L homeolog): implicated via orthology, IEA based on PKD2 (Hsa)
- prph2.L (peripherin 2 (retinal degeneration, slow) L homeolog): implicated via orthology, IEA based on PRPH2 (Hsa)
- prph2.S (peripherin 2 (retinal degeneration, slow) S homeolog): implicated via orthology, IEA based on PRPH2 (Hsa)
- rd3.L (retinal degeneration 3, GUCY2D regulator L homeolog): implicated via orthology, IEA based on RD3 (Hsa)
- rd3.S (retinal degeneration 3, GUCY2D regulator S homeolog): implicated via orthology, IEA based on RD3 (Hsa)
- serpinf1.L (serpin peptidase inhibitor, clade F (alpha-2 antiplasmin, pigment epithelium derived factor), member 1 L homeolog): implicated via orthology, IEA based on SERPINF1 (Hsa)
- tfpi2.L (tissue factor pathway inhibitor 2 L homeolog): implicated via orthology, IEA based on TFPI2 (Hsa)
- tfpi2.S (tissue factor pathway inhibitor 2 S homeolog): implicated via orthology, IEA based on TFPI2 (Hsa)
- vcan.L (versican L homeolog): implicated via orthology, IEA based on VCAN (Hsa)
- vcan.S (versican S homeolog): implicated via orthology, IEA based on VCAN (Hsa)
